Spinal muscular atrophy-progressive myoclonic epilepsy syndrome ORPHA:2590
Homo sapiens, Enrichr library Orphanet Augmented 2021

Set type: genes associated with a disease
Resource: http://www.orphadata.org/

Genes (101):
- ACSL1 (acyl-CoA synthetase long chain family member 1)
- ADAM28 (ADAM metallopeptidase domain 28)
- ADORA3 (adenosine A3 receptor)
- AQP9 (aquaporin 9)
- ASAH1 (N-acylsphingosine amidohydrolase 1)
- ATP6V1B2 (ATPase H+ transporting V1 subunit B2)
- C1QA (complement C1q A chain)
- C1QB (complement C1q B chain)
- C5AR1 (complement C5a receptor 1)
- CCPG1 (cell cycle progression 1)
- CCR1 (C-C motif chemokine receptor 1)
- CD14 (CD14 molecule)
- CD163 (CD163 molecule)
- CD300C (CD300c molecule)
- CD300LB (CD300 molecule like family member b)
- CD300LF (CD300 molecule like family member f)
- CD36 (CD36 molecule (CD36 blood group))
- CLEC10A (C-type lectin domain containing 10A)
- CLEC12A (C-type lectin domain family 12 member A)
- CLEC4E (C-type lectin domain family 4 member E)
- CLEC5A (C-type lectin domain containing 5A)
- CLEC7A (C-type lectin domain containing 7A)
- CPQ (carboxypeptidase Q)
- CSF1R (colony stimulating factor 1 receptor)
- CSF3R (colony stimulating factor 3 receptor)
- CTSS (cathepsin S)
- CYBB (cytochrome b-245 beta chain)
- F13A1 (coagulation factor XIII A chain)
- FBXL5 (F-box and leucine rich repeat protein 5)
- FCER1G (Fc epsilon receptor Ig)
- FCGR1A (Fc gamma receptor Ia)
- FCGR1BP (Fc gamma receptor Ib, pseudogene)
- FCGR1CP (Fc gamma receptor Ic, pseudogene)
- FCGR2A (Fc gamma receptor IIa)
- FCGR2B (Fc gamma receptor IIb)
- FCGR2C (Fc gamma receptor IIc (gene/pseudogene))
- FCGR3A (Fc gamma receptor IIIa)
- FGL2 (fibrinogen like 2)
- FGR (FGR proto-oncogene, Src family tyrosine kinase)
- FOLR2 (folate receptor beta)
- FPR1 (formyl peptide receptor 1)
- FPR3 (formyl peptide receptor 3)
- GGTA1P
- GPR34 (G protein-coupled receptor 34)
- GSAP (gamma-secretase activating protein)
- HBP1 (HMG-box transcription factor 1)
- HCK (HCK proto-oncogene, Src family tyrosine kinase)
- HK3 (hexokinase 3)
- HNMT (histamine N-methyltransferase)
- IFNGR1 (interferon gamma receptor 1)
- IGSF6 (immunoglobulin superfamily member 6)
- ITGAX (integrin subunit alpha X)
- ITM2B (integral membrane protein 2B)
- KCNE3 (potassium voltage-gated channel subfamily E regulatory subunit 3)
- LILRA1 (leukocyte immunoglobulin like receptor A1)
- LILRB2 (leukocyte immunoglobulin like receptor B2)
- LILRB4 (leukocyte immunoglobulin like receptor B4)
- LMBRD1 (LMBR1 domain containing 1)
- LRRC25 (leucine rich repeat containing 25)
- LRRK2 (leucine rich repeat kinase 2)
- LY86 (lymphocyte antigen 86)
- LYZ (lysozyme)
- MANBA (mannosidase beta)
- MFSD1 (major facilitator superfamily domain containing 1)
- MNDA (myeloid cell nuclear differentiation antigen)
- MPEG1 (macrophage expressed 1)
- MS4A14 (membrane spanning 4-domains A14)
- MS4A4A (membrane spanning 4-domains A4A)
- MS4A6A (membrane spanning 4-domains A6A)
- MS4A7 (membrane spanning 4-domains A7)
- NFAM1 (NFAT activating protein with ITAM motif 1)
- NPL (N-acetylneuraminate pyruvate lyase)
- P2RY13 (purinergic receptor P2Y13)
- PCMTD1 (protein-L-isoaspartate (D-aspartate) O-methyltransferase domain containing 1)
- PLBD1 (phospholipase B domain containing 1)
- PLXDC2 (plexin domain containing 2)
- PSAP (prosaposin)
- PTAFR (platelet activating factor receptor)
- RASSF4 (Ras association domain family member 4)
- RGS18 (regulator of G protein signaling 18)
- RNASE6 (ribonuclease A family member 6)
- RNF13 (ring finger protein 13)
- S100A8 (S100 calcium binding protein A8)
- S100A9 (S100 calcium binding protein A9)
- SAT1 (spermidine/spermine N1-acetyltransferase 1)
- SDCBP (syndecan binding protein)
- SIGLEC1 (sialic acid binding Ig like lectin 1)
- SIGLEC7 (sialic acid binding Ig like lectin 7)
- SIGLEC9 (sialic acid binding Ig like lectin 9)
- SLC11A1 (solute carrier family 11 member 1)
- STX7 (syntaxin 7)
- SUCNR1 (succinate receptor 1)
- TLR2 (toll like receptor 2)
- TLR5 (toll like receptor 5)
- TLR8 (toll like receptor 8)
- TMBIM4 (transmembrane BAX inhibitor motif containing 4)
- TMEM176B (transmembrane protein 176B)
- TMEM59 (transmembrane protein 59)
- TREM1 (triggering receptor expressed on myeloid cells 1)
- TYROBP (transmembrane immune signaling adaptor TYROBP)
- VSIG4 (V-set and immunoglobulin domain containing 4)
